# autosomal recessive spinocerebellar ataxia 11

Organism: Homo sapiens
Source: GenCC gene-disease validity submissions

Genes (1):
- SYT14 (synaptotagmin 14): limited (unknown, Labcorp Genetics (formerly Invitae)) PMID:17304550 PMID:21835308; supportive (autosomal recessive, Orphanet) PMID:21835308; limited (autosomal recessive, PanelApp Australia) PMID:21835308

Identifier: MONDO:0013645
